Organism: Homo sapiens
Source: miEAA, NPInter mature

microRNAs (26):
- hsa-miR-1324
- hsa-miR-593-3p
- hsa-miR-373-3p
- hsa-miR-372-3p
- hsa-miR-302a-3p
- hsa-miR-1193
- hsa-miR-302c-3p
- hsa-miR-574-3p
- hsa-miR-548v
- hsa-miR-25-3p
- hsa-miR-2117
- hsa-miR-302d-3p
- hsa-miR-644a
- hsa-miR-520c-3p
- hsa-miR-520b-3p
- hsa-miR-302b-3p
- hsa-miR-485-3p
- hsa-miR-187-3p
- hsa-miR-583
- hsa-miR-520e-3p
- hsa-miR-520a-3p
- hsa-miR-647
- hsa-miR-139-3p
- hsa-miR-1262
- hsa-miR-520d-3p
- hsa-miR-493-3p

microRNA set: RYR2
